intracellularly ATP-gated chloride channel activity
Canis lupus familiaris, Gene Ontology annotations

Enables passage of a chloride ion through a transmembrane channel that opens when ATP is bound by the channel complex or one of its constituent parts on the intracellular side of the plasma membrane.

Identifier: GO:0005260
Synonyms: CFTR
Parent terms: is a chloride channel activity; is a ligand-gated monoatomic anion channel activity; is a intracellularly ATP-gated ion channel activity; is a polypeptide conformation or assembly isomerase activity
Aspect: molecular function
Evidence codes: IBA biological aspect of ancestor; IEA electronic annotation; ISS sequence or structural similarity

Genes annotated directly (1):
- CFTR (CF transmembrane conductance regulator): enables, IEA; IBA; ISS
